Disease: Nicolaides-Baraitser syndrome
Species: Saccharomyces cerevisiae S288C
Database: Alliance of Genome Resources disease annotations
Description: A syndrome that is characterized by severely impaired intellectual development, early-onset seizures, short stature, dysmorphic facial features, and sparse hair and that has material basis in heterozygous mutation in the SMARCA2 gene on chromosome 9p24.
Identifier: DOID:0081441
Synonyms: intellectual disability-sparse hair-brachydactyly syndrome; NBS; NCBRS; sparse hair and mental retardation; sparse hair-impaired intellectual development syndrome
Parent terms: is a autosomal dominant disease; is a intellectual disability; is a syndrome; is a hypotrichosis; is a Congenital Foot Deformities; is a Facies
Evidence codes: IEA electronic annotation

Associated genes (2):
- SNF2 (SWI/SNF catalytic subunit SNF2): implicated via orthology, IEA based on brm (Dme)
- STH1 (RSC chromatin remodeling complex ATPase subunit STH1): implicated via orthology, IEA based on SMARCA2 (Hsa), brm (Dme)
